Organism: Homo sapiens
Source: Harmonizome dataset GeneSigDB Published Gene Signatures
Set type: PubMedID
Association: gene-PubMedID associations by PubMedID of publication reporting gene signature
Measurement: association by data aggregation

Genes (206):
TMEM176A, TRIM47, ENG, MIR1245A, ITPRIPL2, CXCL12, CLU, LOXL1, C1QA, CCL15, RSPO3, SPARCL1, ADAMDEC1, PARVA, DDR2, CFB, RAI14, COL6A1, GPRC5B, SLC40A1, CDH5, CXCL10, COL15A1, HSPG2, RASSF4,
TLR4, IGFBP7, IFI27, CALD1, PLD1, IL18, CYP1B1, HNMT, IRAK3, YAP1, CCDC80, ADRA2A, LIFR, RAB13, TEAD2, C1QB, IL33, CCL2, CCDC102B, THY1, COX7A1, S1PR3, RGL1, C1S, C4B,
ATOX1, GUCY1A1, SERPINH1, FBN1, ABI3BP, ANKRD29, COL8A2, CSRP2, CXCL9, RND3, LAMB1, TNS3, ADGRF5, EMILIN1, PTGDS, CAV2, NPL, CHI3L1, CXCL11, IGFBP5, NAGK, GUCY1B1, FN1, LAMA4, COL1A2,
GASK1B, DHRS7B, MYLK, P2RY13, FLRT2, ITGA9, FCHO2, SLAMF8, PLA2G4C, CTHRC1, CMKLR1, SLCO2B1, NNMT, C7, CYP27A1, C1R, MARCKS, CETP, TANC1, VWF, MMP9, C3, APOE, KCNJ10, RGS5,
ASPM, EPHX1, LAMC1, CYP26B1, ADAMTS1, FUCA1, APOC1, CD93, ACVRL1, PGF, FAM107A, GJA1, RRAS, CTTNBP2NL, NR1H3, NEXN, VCAM1, CTSC, SLC1A3, CD63, TMEM176B, ZNF226, CAVIN1, TNS1, PCOLCE,
TAGLN, ENPP2, KCTD12, C1QC, MFAP4, PDPN, WWTR1, FSTL1, ARHGAP42, PLA2G2D, CYFIP1, WLS, TPM1, TJP1, HSPB8, COL3A1, ACTA2, CP, SPARC, TNC, TMEM163, CCL19, KCNMA1, PRRX1, GJC1,
FERMT2, SEPTIN10, CTSL, ARHGAP29, MXRA5, ANK2, MYL9, ACKR1, A2M, DCLK1, EMCN, COL12A1, CDH11, COL1A1, ADGRL4, ARHGEF10, WDFY3, NR2F2, SPRED1, LUM, PDLIM5, DAB2, LPAR1, FAM114A1, DPYSL3,
PPIC, IDH1, NFIB, TDO2, COL4A1, ADAMTS9, FAM20A, RBPMS, DOCK4, DEPP1, SERPING1, GPNMB, COL4A2, GABBR1, PLPP3, PAPSS2, RARRES2, CCL21, PMP22, ANTXR1, RBP5, CFHR1, RPE, CYBRD1, TCIM,
RHOBTB3, SAMD9L, PDGFRA, ABCC3, OSMR, SULF1

Gene set: 18006812-TableS1
Study: PMID:18006812
Link: http://genesigdb.org/genesigdb/signaturedetail.jsp?signatureId=18006812-TableS1
